Organism: Homo sapiens
Source: Enrichr library Rummagene transcription factors
Set type: gene sets mined from supplementary tables of open-access papers
Resource: https://rummagene.com/

Genes (331):
ABCC1, ABHD2, ACSF3, ACTN4, ADAM8, ADGRE2, ADGRE5, ADGRG1, ADORA2A, ADORA3, AKNA, ANKRD13D, ANP32A, ANP32B, ANP32CP, APOBR, APOLD1, ARAP1, ARHGAP22, ARHGAP25, ARHGAP9, ARHGEF2, ARID1A, ARID1B, ASPRV1,
ATG16L2, ATP8B4, AZIN1, B2M, BANP, BAZ1A, BCL11A, BCL3, BCL6, BCL9L, BCR, BID, BRD4, CAPRIN1, CAPZB, CARD19, CARNS1, CASS4, CCDC57, CCDC69, CCDC97, CCL18, CCL3, CCL3L1, CCL3L3,
CD244, CD7, CD82, CDC42BPG, CDK6, CEBPA, CELF2, CEP295NL, CHD4, CHST11, CHSY1, CIC, CISH, CLEC2L, CLK1, CMTM7, CNOT6L, COL23A1, COQ8A, COTL1, CPEB2, CPT1A, CROCC, CTSD, CUX1,
CXXC5, CYRIA, CYTH1, DAD1, DGKZ, DNAJB12, DNAJB6, DNMT3A, DPEP2, DRC7, DUSP1, DUSP2, EAPP, EEF1A1, EEF1A1P5, EGFL7, EHMT1, EMID1, EMP3, ERG, ETS2, ETV6, FAM117A, FAM78A, FBXL5,
FCHSD2, FHL3, FKBP5, FMNL1, FOXC1, FOXO3, FOXP1, FTH1, FURIN, GALNT2, GATA2, GATAD2A, GFI1, GLIPR2, GMDS, GNA12, GNA15, GNAI2, GPBP1L1, GPR132, GRAMD4, GRK6, GSE1, H2AC4, H2AC8,
H3C13, H3C14, H3C15, HCST, HDAC7, HDGF, HIVEP1, HIVEP2, HK2, HNRNPU, HOMER3, HOXA10, HOXA7, HOXA9, HOXB4, HSH2D, IER2, IFITM2, IFITM3, IFNGR1, IGF2BP2, IKZF1, INPP5A, INPP5D, INTS1,
IQSEC1, IRF1, IRF2, IRF2BP2, ISG20, JARID2, JUN, KCNAB2, KCNK5, KDM6B, KSR1, LAPTM4A, LAPTM5, LARP1, LDHD, LEPROTL1, LGMN, LIMK2, LITAF, LONRF1, LRRC41, LRRFIP1, LSM4, LSP1, LYL1,
MACF1, MACROH2A1, MAP2K3, MAP3K1, MBD6, MBP, MED4, MEF2D, METTL2A, METTL2B, MGLL, MIDN, MKNK2, MSI2, MTIF3, MYH9, MYO18A, MYO9B, MZB1, NADK, NCK2, NFE2, NFIX, NFX1, NINJ2,
NR6A1, NRROS, NUDT4, ORAI2, OSM, P2RX1, PBX3, PDLIM7, PHF12, PHF21A, PHLPP1, PIEZO1, PIK3R5, PIM1, PLXNB2, PLXND1, PNKD, POU2F1, PPIF, PPM1F, PPP2R5C, PPP3R1, PRAM1, PRDM16, PRDM2,
PRSS8, PSMA6, PTGER4, PTK2B, PTMA, PTPN6, PTPRE, PWWP2B, RAB11FIP1, RAB3D, RAC2, RAI1, RALGDS, RARA, RBM38, RCSD1, RELT, RERE, RFX1, RIN3, RNF220, RNF44, RREB1, RUNX1, RUNX2,
RXRA, S1PR4, SASH3, SATB1, SELPLG, SEMA4D, SERTAD1, SERTAD2, SESN1, SH2B3, SH2D3C, SH3BGRL3, SH3BP2, SKI, SKIDA1, SLA, SLC45A4, SLC6A6, SLCO4A1, SLX4IP, SMAP2, SMIM3, SNAI3, SOCS2, SOX4,
SP3, SPEN, SPI1, SPN, SQSTM1, SRGN, SRSF5, SSH2, ST3GAL1, ST3GAL2, ST3GAL4, STK10, TACC3, TAGLN2, TBC1D2B, TBCC, TCIRG1, TCP11, TEF, TERF2IP, THEMIS2, TK2, TLE4, TMBIM1, TNFAIP8,
TNFRSF1B, TNK2, TNRC18, TPBGL, TPM4, TRAPPC3, TRIM8, TSC22D2, TTC34, TXN2, TXNIP, UBALD2, USP4, VASP, VPS37B, WIPF1, WRNIP1, WSB1, XBP1, ZBED4, ZBTB7A, ZC3H3, ZC3H4, ZC3HAV1, ZFP36,
ZFP36L1, ZFP36L2, ZMIZ1, ZMYND8, ZNF217, ZNF445

Set: PMC9288051-13046 2022 2428 MOESM4 ESM.xlsx-Super Enhancers In AML3-CLOSEST GENE RUNX2
Study: PMC9288051
